Organism: Homo sapiens
Source: Enrichr library BioPlex 2017
Set type: proteins that physically interact with the named protein or belong to its complex
Resource: http://bioplex.hms.harvard.edu/

Genes (10):
- BMP1 (bone morphogenetic protein 1)
- CHRNA9 (cholinergic receptor nicotinic alpha 9 subunit)
- COG6 (component of oligomeric golgi complex 6)
- DTNBP1 (dystrobrevin binding protein 1)
- EXOC1 (exocyst complex component 1)
- KLC1 (kinesin light chain 1)
- MYCL (MYCL proto-oncogene, bHLH transcription factor)
- SYNE4 (spectrin repeat containing nuclear envelope family member 4)
- TRAK2 (trafficking kinesin protein 2)
- TRIP6 (thyroid hormone receptor interactor 6)

Gene list: KIF5A
